# Small Ligand GPCRs(Mus musculus)

Organism: Mus musculus (genes given as human orthologs)
Source: Harmonizome dataset WikiPathways Pathways
Set type: pathway

Genes (18):
- CNR1 (cannabinoid receptor 1)
- CNR2 (cannabinoid receptor 2)
- LPAR1 (lysophosphatidic acid receptor 1)
- MTNR1A (melatonin receptor 1A)
- MTNR1B (melatonin receptor 1B)
- PTAFR (platelet activating factor receptor)
- PTGDR (prostaglandin D2 receptor)
- PTGER1 (prostaglandin E receptor 1)
- PTGER2 (prostaglandin E receptor 2)
- PTGER3 (prostaglandin E receptor 3)
- PTGER4 (prostaglandin E receptor 4)
- PTGFR (prostaglandin F receptor)
- PTGIR (prostaglandin I2 receptor)
- S1PR1 (sphingosine-1-phosphate receptor 1)
- S1PR2 (sphingosine-1-phosphate receptor 2)
- S1PR3 (sphingosine-1-phosphate receptor 3)
- S1PR4 (sphingosine-1-phosphate receptor 4)
- TBXA2R (thromboxane A2 receptor)

Link: http://www.wikipathways.org/instance/WP353_r69094
